dorsal imaginal tissue
Drosophila melanogaster, Alliance of Genome Resources curated wild-type expression

Imaginal tissue that has a dorsal location.

Identifier: FBbt:00005831
Parent terms: is a imaginal tissue
Child terms with annotated genes: dorsal histoblast nest abdominal (8)

Genes expressed here (15):
- AdamTS-B (ADAM metallopeptidase with thrombospondin type 1 motif B): (embryonic stage 13, RNA in situ); (embryonic stage 15, RNA in situ); 4 more
- caup (caupolican): (embryonic stage 15, RNA in situ); (embryonic stage 13, RNA in situ); 2 more
- Ccdc85 (Ccdc85): (embryonic stage 16, RNA in situ); (embryonic stage 14, RNA in situ); 2 more
- CG16798 (uncharacterized protein): (embryonic stage 13, RNA in situ); (embryonic stage 16, RNA in situ); 2 more
- CG2765 (uncharacterized protein): (embryonic stage 15, RNA in situ); (embryonic stage 16, RNA in situ); 2 more
- CG8066 (uncharacterized protein): (embryonic stage 14, RNA in situ); (embryonic stage 15, RNA in situ); 2 more
- dsx-c73A (doublesex cognate 73A): (embryonic stage 16, RNA in situ); (embryonic stage 15, RNA in situ); 2 more
- esg (escargot): (embryonic stage 15, RNA in situ); (embryonic stage 12, RNA in situ); 4 more
- fj (four-jointed): (embryonic stage 11, RNA in situ); (embryonic stage 12, RNA in situ)
- hgo (homogentisate 1,2-dioxygenase): (embryonic stage 16, RNA in situ); (embryonic stage 15, RNA in situ); 2 more
- Jupiter (jupiter): (embryonic stage 13, RNA in situ); (embryonic stage 15, RNA in situ); 2 more
- Mes2 (Mesoderm-expressed 2): (embryonic stage 13, RNA in situ); (embryonic stage 16, RNA in situ); 2 more
- NtR (NtR): (embryonic stage 11, RNA in situ); (embryonic stage 12, RNA in situ)
- prc (pericardin): (embryonic stage 16, RNA in situ); (embryonic stage 13, RNA in situ); 2 more
- Reg-5 (Rhythmically expressed gene 5): (embryonic stage 16, RNA in situ); (embryonic stage 14, RNA in situ); 2 more

Further genes annotated to more specific terms (3):
en, Tg, wg
